Organism: Homo sapiens
Source: miEAA, SM2miR mature

microRNAs (9):
hsa-let-7d-5p, hsa-miR-124-3p, hsa-miR-125b-5p, hsa-miR-155-5p, hsa-miR-181a-5p, hsa-miR-20a-5p, hsa-miR-212-3p, hsa-miR-27b-3p, hsa-miR-328-3p

microRNA set: Cocaine
